Organism: Saccharomyces cerevisiae S288C
Source: Alliance of Genome Resources disease annotations
Evidence codes: IEA electronic annotation

Associated genes (2):
- GUP1 (O-acyltransferase): implicated via orthology, IEA based on HHAT (Hsa), Hhat (Mmu)
- GUP2 (putative O-acyltransferase): implicated via orthology, IEA based on HHAT (Hsa), Hhat (Mmu)

Disease: chondrodysplasia-pseudohermaphroditism syndrome
A syndrome characterized by the clinical features of 46,XY complete gonadal dysgenesis in association with severe dwarfism with generalized chondrodysplasia.
Identifier: DOID:0060644
Synonyms: chondrodysplasia-disorder of sex development syndrome; chondrodysplasia pseudohermaphrodism syndrome; HHAT-RELATED CONDITION; Nivelon-Nivelon-Mabille syndrome; NNMS; pseudohermaphrodism and chondrodysplasia
Parent terms: is a syndrome; is a osteochondrodysplasia; is a 46, XY Disorders of Sex Development
